# ACAP2

Organism: Homo sapiens
Source: miEAA, NPInter mature

microRNAs (43):
hsa-miR-297, hsa-miR-379-3p, hsa-miR-369-3p, hsa-miR-1179, hsa-miR-329-3p, hsa-miR-18b-5p, hsa-miR-4256, hsa-miR-3163, hsa-miR-29a-3p, hsa-miR-500a-3p, hsa-miR-1278, hsa-miR-124-3p, hsa-miR-146a-3p, hsa-miR-875-3p, hsa-miR-362-5p, hsa-miR-376a-5p, hsa-miR-1231, hsa-miR-654-3p, hsa-miR-2116-3p, hsa-miR-374b-3p, hsa-miR-506-3p, hsa-miR-1276, hsa-miR-486-3p, hsa-miR-607, hsa-miR-548k,
hsa-miR-122-3p, hsa-miR-378a-5p, hsa-miR-129-2-3p, hsa-miR-21-3p, hsa-miR-4735-5p, hsa-miR-377-3p, hsa-miR-6835-3p, hsa-miR-548s, hsa-miR-186-3p, hsa-miR-374a-3p, hsa-miR-655-3p, hsa-miR-1299, hsa-miR-548u, hsa-miR-103a-2-5p, hsa-miR-758-3p, hsa-miR-324-3p, hsa-miR-3169, hsa-miR-18a-3p
